microRNA set: GO0004366 glycerol 3 phosphate o acyltransferase activity
Species: Homo sapiens
Database: miEAA, miRWalk GO mature

microRNAs (14):
- hsa-miR-1-3p
- hsa-miR-1226-3p
- hsa-miR-484
- hsa-miR-149-5p
- hsa-miR-27a-3p
- hsa-miR-1260b
- hsa-miR-16-5p
- hsa-miR-128-3p
- hsa-miR-331-3p
- hsa-miR-423-5p
- hsa-miR-155-5p
- hsa-miR-101-3p
- hsa-miR-21-5p
- hsa-miR-24-3p
